GO term: polyprenol dehydrogenase (NAD+) activity
Species: Danio rerio
Database: Gene Ontology annotations
Description: Catalysis of the reaction: a di-trans,poly-cis-polyprenol + NAD+ = a di-trans,poly-cis-polyprenal + NADH + H+.
Identifier: GO:0160196
Parent terms: is a oxidoreductase activity, acting on the CH-CH group of donors, NAD or NADP as acceptor
Aspect: molecular function
Evidence codes: ISS sequence or structural similarity

Genes annotated directly (1):
- dhrsx (dehydrogenase/reductase X-linked): enables, ISS
